# 3,4-dichloroisocoumarin

Organism: Homo sapiens
Source: DSigDB
Evidence: ChEMBL activity

Targets (11):
- ALDH1A1 (aldehyde dehydrogenase 1 family member A1): Potency 562.3 nM; Potency 79.4 nM; Potency 251.1 nM; Potency 281.8 nM
- CBX1 (chromobox 1): Potency 39810.7 nM
- CYP1A2 (cytochrome P450 family 1 subfamily A member 2): AC50 1000.0 nM
- CYP2C9 (cytochrome P450 family 2 subfamily C member 9): AC50 15848.9 nM; Potency 15848.9 nM
- EHMT2 (euchromatic histone lysine methyltransferase 2): Potency 10000.0 nM; Potency 6701.6 nM
- GMNN (geminin DNA replication inhibitor): Potency 5011.9 nM
- HSD17B10 (hydroxysteroid 17-beta dehydrogenase 10): Potency 3162.3 nM
- MAPT (microtubule associated protein tau): Potency 11220.2 nM; Potency 7079.5 nM
- MPHOSPH8 (M-phase phosphoprotein 8): Potency 25118.9 nM
- MTOR (mechanistic target of rapamycin kinase): Potency 18492.7 nM
- THPO (thrombopoietin): Potency 12589.3 nM
